diacylglycerol binding
Dictyostelium discoideum, Gene Ontology annotations

Binding to a diacylglycerol, a diester of glycerol and two fatty acids.

Identifier: GO:0019992
Parent terms: is a lipid binding
Aspect: molecular function
Evidence codes: IDA direct assay; IEA electronic annotation

Genes annotated directly (3):
- DDB_G0286459 (hypothetical protein): enables, IEA
- dgkA (diacylglycerol kinase): enables, IDA PMID:16042397
- PIPkinA (ankyrin repeat-containing protein): enables, IDA PMID:11689442; IEA
